Organism: Mus musculus
Source: miEAA, NPInter mature

microRNAs (11):
- mmu-miR-101a-3p
- mmu-miR-101b-3p
- mmu-miR-149-5p
- mmu-miR-1904
- mmu-miR-204-5p
- mmu-miR-211-5p
- mmu-miR-324-3p
- mmu-miR-346-5p
- mmu-miR-6370
- mmu-miR-7220-3p
- mmu-miR-873a-5p

microRNA set: Hspa9
